Organism: Drosophila melanogaster
Source: Gene Ontology annotations
Aspect: cellular component
Evidence codes: IDA direct assay

Genes annotated directly (2):
- Gem2 (Gemin 2): part of, IDA PMID:18621711
- Smn (survival motor neuron): part of, IDA PMID:18621711

GO term: SmD-containing SMN-Sm protein complex
An SMN-Sm protein complex formed by the association of the methylated Sm proteins B/B', D1, D2, D3, E, F, and G with the SMN complex.
Identifier: GO:0034730
Parent terms: is a SMN-Sm protein complex
